Zfp335 (zinc finger protein 335)
Mus musculus, ChIP-Atlas target genes

Method: ChIP-seq peaks within 1 kb of the transcription start site, averaged over public experiments; at most 1,000 genes are listed

Genes ranked by mean peak score (167):
Oasl1, Vars1, D17H6S56E-5, Asmt, Rps27a, Clhc1, Hspa9, Ube2i, Srd5a1, Nsun2, Sart3, Iscu, Rpl21, Nup85, Supv3l1, Exosc5, Bckdha, Slc35b1, Rbbp5, Psmd1, Psmg2, Cep76, Vdac2, Suds3, Sec61b,
Alg2, Lrr1, Zranb2, Stam, Hadhb, Hadha, Mapkapk5, Upf2, Ipo13, Taf9, Rad17, Ak6, Suclg1, Vcf1, Mtnap1, Blcap, Dnaaf10, Pno1, Pdap1, Bud31, Stam2, Eif2s3x, Rps12, Vmn2r4, Polr3f,
Dzank1, Bag6, Atp5mg, Eftud2, Dnaaf19, Usp1, Phf14, Coxfa4, Psmd12, Ufm1, Smc2, Gtf3c4, Ddx31, Ice1, Actr10, Rpl35a, Iqcg, 2410002F23Rik, Rexo1, Ddx39b, Gorab, Ankle2, Ap3m1, Adk, Pes1,
Polr2e, Dctn1, Mrpl11, Mrps7, Gga3, Cox7a2l, Lyrm4, Fars2, Dph6, Pi4kb, Anapc7, Zfp661, Mrps5, Arhgap11a, Rps23, Tbck, Aimp1, Sf3b3, Cog4, Caprin1, Ndufa10, Cactin, Zfp335, Selenof, Hs2st1,
Rps29, Pin4, Xpnpep3, St13, Eif4enif1, Irgq, Skp1, Dync1li2, Tm9sf1, Tsn, Rbks, Babam2, Ttc8, Rpl7, Proser1, Nhlrc3, Crebzf, Nme6, Zfp729a, Fam162a, Mix23, Tomm20, Vti1b, Zfp563, Eif4h,
Pcbd2, Ncln, Gosr2, Naaa, Trap1, Ndc1, Mrpl9, Chd8, Cdc73, Pcbp1, Tmed1, Rps10, Zfp738, Gadd45gip1, Dnal4, Mrto4, Emc1, Rpn1, Rdh10, Urod, Hectd3, Cct4, Plekhg1, Itih5, Nup205,
Rps24, Npm2, Alkbh5, Commd1, Awat2, Wdr47, Ptges2, Zfp383, Ccdc43, Nat10, Hilpda, Rabl2, Dgkz, Sec11c, Cs, Spcs1, Glt8d1
